renal coloboma syndrome
Homo sapiens, Rat Genome Database disease ontology annotations

A syndrome characterized by optic nerve coloboma and renal disease that has material basis in heterozygous mutation in the PAX2 gene on chromosome 10q24.

Identifier: DOID:0090006
Synonyms: CAKUT with or without ocular abnormalities; coloboma of optic nerve with renal disease; Coloboma-Ureteral-Renal Syndrome; CONGENITAL ANOMALIES OF THE KIDNEY AND URINARY TRACT WITH OR WITHOUT OCULAR ABNORMALITIES; isolated renal hypoplasia; Optic coloboma, vesicoureteral reflux, and renal anomalies
Parent terms: is a autosomal dominant disease; is a congenital anomalies of the kidney and urinary tract; is a kidney failure; is a coloboma; is a syndrome
Evidence codes: EXP inferred from experiment; IAGP association of genotype and phenotype; ISS sequence or structural similarity

Genes annotated directly (1):
- PAX2 (paired box 2): EXP from CTD; IAGP from ClinVar; IAGP from OMIM; 10 more
